protein S deficiency
Homo sapiens, DISEASES (Jensen lab), knowledge channel; confidence from 1 to 5

A thrombophilia that is characterized by increased risk of developing abnormal blood clots.

Identifier: DOID:2451
Synonyms: hereditary thrombophilia due to protein S deficiency; protein S deficiencies; protein S deficiency disease
Parent terms: is a thrombophilia; is a blood protein disease

Genes annotated directly (1):
- PROS1 (protein S): confidence 5, MedlinePlus
